GO term: voltage-gated monoatomic anion channel activity
Species: Macaca mulatta
Database: Gene Ontology annotations
Description: Enables the transmembrane transfer of an anion by a voltage-gated channel. An anion is a negatively charged ion. A voltage-gated channel is a channel whose open state is dependent on the voltage across the membrane in which it is embedded.
Identifier: GO:0008308
Parent terms: is a voltage-gated monoatomic ion channel activity; is a monoatomic anion channel activity
Child terms with annotated genes: voltage-gated chloride channel activity (11)
Aspect: molecular function
Evidence codes: IBA biological aspect of ancestor; IEA electronic annotation

Genes annotated directly (7):
- CLCN2 (chloride voltage-gated channel 2): enables, IEA
- GPR89A (G protein-coupled receptor 89A): enables, IBA
- SLC17A3 (solute carrier family 17 member 3): enables, IBA; IEA
- TMEM87A (transmembrane protein 87A): enables, IEA
- VDAC1 (voltage dependent anion channel 1): enables, IEA; IBA
- VDAC2 (voltage dependent anion channel 2): enables, IEA; IBA
- VDAC3 (voltage dependent anion channel 3): enables, IEA; IBA

Further genes annotated to more specific terms (10):
ANO1, ANO6, CLCN1, CLCN3, CLCN4, CLCN5, CLCN6, CLCNKB, LOC703259, TMC4
